Usher syndrome type 2
Homo sapiens, Rat Genome Database disease ontology annotations

An Usher syndrome characterized by mild to severe congenital hearing impairment, normal vestibular function and later development of retinitis pigmentosa.

Identifier: DOID:0110827
Synonyms: USH2; Usher Syndrome, Type II
Parent terms: is a Usher syndrome
Child terms with annotated genes: Usher syndrome type 2A (5); Usher syndrome type 2C (4); Usher syndrome type 2D (2); Usher Syndrome Type 2B (3)
Evidence codes: IAGP association of genotype and phenotype

Genes annotated directly (5):
- ADGRV1 (adhesion G protein-coupled receptor V1): IAGP from ClinVar; IAGP from ClinVar PMID:16199547; IAGP from ClinVar PMID:19357117; 4 more
- CDH23 (cadherin related 23): IAGP from ClinVar PMID:25741868
- MYO7A (myosin VIIA): IAGP from ClinVar PMID:25741868
- USH1C (USH1 protein network component harmonin): IAGP from ClinVar PMID:25741868
- USH2A (usherin): IAGP from ClinVar; IAGP from ClinVar PMID:10729113; IAGP PMID:12112664; 4 more | susceptibility, IAGP PMID:15025721; IAGP PMID:17405132; IAGP PMID:18665195; 1 more

Further genes annotated to more specific terms (6):
- CNKSR1 (connector enhancer of kinase suppressor of Ras 1)
- WHRN (whirlin)
- USH2A-AS1 (USH2A antisense RNA 1)
- SLC4A7 (solute carrier family 4 member 7)
- RYR1 (ryanodine receptor 1)
- PDZD7 (PDZ domain containing 7)
